BL1424 (FOXO1)
Homo sapiens, Harmonizome dataset NURSA Protein Complexes

Set type: protein complex
Association: protein-protein complex associations by identification of protein in complex recovered using IP-MS
Measurement: protein complex by immuno-precipitation followed by mass spectrometry

Genes (321):
ACACB, ACTL6A, ACTR5, ADAMTS17, AIP, AK9, AKAP13, AMBRA1, ANLN, AP3B1, API5, ARCN1, ARFGAP2, ARHGAP1, ARHGEF2, BAHCC1, C5orf34, CAND1, CCAR2, CCT2, CCT3, CCT4, CCT5, CCT7, CCT8,
CDK3, CDKN2AIP, CEP290, CEP97, CFAP100, CHD4, CHD5, CHD8, CKAP5, CLASP1, CLASP2, CLINT1, CLIP2, CNOT1, CNOT9, COPA, COPG1, CPSF6, CSE1L, CTNND1, DDIT4, DDX17, DDX21, DDX39A, DDX3X,
DDX3Y, DDX46, DDX5, DDX52, DDX56, DDX6, DEK, DIAPH1, DIAPH3, DIDO1, DMAP1, DNM2, DNM3, DNMBP, DRG1, DSP, EEF1A1, EEF1A2, EHD4, EIF2AK2, EIF2B4, EIF2S1, EIF4A1, EIF4A2, EIF4A3,
EIF4G2, ELF2, ENPP2, ERF, EXO1, EXOC3, EXOC4, FASN, FAT1, FCHO2, FHL2, FHL3, FLYWCH2, FMNL1, FOXK1, FUBP3, GAPVD1, GARIN1B, GATAD2A, GATAD2B, GCLM, GCN1, GP5, GPS2, GRB10,
GTF2E1, GTF2I, GTF2IRD1, GTF2IRD2B, GTF3C1, HCFC1, HDAC1, HDAC3, HDHD2, HDLBP, HELLS, HLTF, HMCN1, HNRNPK, HNRNPLL, HNRNPM, HNRNPU, HSP90AA1, HSP90AB1, HSPA1B, HSPA1L, HSPA2, HSPA5, HSPA6, HSPA8,
HSPB1, IGSF5, ILKAP, INO80, INO80E, INTS6, IPO5, IPO8, IPO9, IQGAP1, KHDRBS1, KIF11, KIF14, KIF20A, KIF22, KIF23, KIF2C, KIFC1, KNSTRN, KPNA1, KPNB1, LMNA, LRP6, LRRC40, MAD1L1,
MAD2L1, MAGED2, MAP7D3, MARK2, MAT2A, MAT2B, MATR3, MELTF, MFN2, MIDEAS, MINAR1, MKI67, MOB1A, MRE11, MSH2, MSH6, MTA2, NCAPH, NCBP1, NCOR1, NCOR2, NDRG1, NDUFV1, NELFCD, NFRKB,
NIBAN2, NOP58, NOP9, NR2F6, NSUN2, NSUN5, NTHL1, NUDC, NUMA1, NUP153, NUP160, NUP43, ORC6, OXSR1, PARP1, PATL1, PAXBP1, PAXIP1, PCBP1, PCBP2, PDCD10, PDCD6IP, PDS5A, PDXDC1, PFKP,
PHF8, PHLDB1, PICALM, PKD1, PNO1, POLDIP3, POLR2E, POLR3E, PRDX1, PRPF40A, PRPF8, PSIP1, PTBP1, PUF60, QKI, RACGAP1, RAD50, RANGAP1, RBM14, RBM39, RCN1, RCOR1, RFC1, RFC2, RFC3,
RFC4, RFC5, RFX3, RGPD4, RIF1, RNF20, RPA1, RPL24, RPL3, RPL8, RPRD2, RPS4Y1, RPS8, RRM2, RRN3, RUVBL1, RUVBL2, RXRB, SAMD1, SAR1A, SCAF8, SCML2, SCRIB, SEPTIN2, SEPTIN6,
SEPTIN7, SEPTIN9, SHOC2, SHTN1, SLC46A3, SLX4, SLX9, SMARCA4, SMARCA5, SMARCAD1, SMARCC2, SMC1A, SMC2, SMC3, SMC4, SNRNP200, SNX4, SOS2, SPDL1, SRRM2, STAT5B, STT3A, SYCE2, SYDE1, SYMPK,
TAF6, TANC1, TARDBP, TBC1D15, TBC1D5, TBL1X, TBL1XR1, TBL1Y, TEDC2, TFIP11, TGIF2, TK1, TMC3, TNPO2, TOP2A, TOP2B, TPX2, TRIM28, TRIM29, TRIP11, TRIP13, TRRAP, TTK, TTN, TUBA1C,
TUBA3E, TUBA4A, TUBB, TUBB2A, TUBB3, TUBB4B, TUBB6, U2AF1, U2SURP, UBA52, UBQLN4, WEE1, WIZ, WRNIP1, XRCC6, ZBED1, ZC3H11A, ZFC3H1, ZMAT2, ZNF488, ZNF629
